Disease: alcohol-associated liver disease
Species: Drosophila melanogaster
Database: Alliance of Genome Resources disease annotations
Description: A liver disease resulting from excessive alcohol intake.
Identifier: DOID:0070658
Synonyms: alcoholic liver disease; alcoholic liver diseases; alcohol-related liver disease
Parent terms: is a liver disease; is a Alcohol-Related Disorders
Child terms with annotated genes: metabolic dysfunction and alcohol associated liver disease (58); alcoholic hepatitis (29); alcoholic liver cirrhosis (17)
Evidence codes: IEA electronic annotation

Associated genes (67):
- Cyp6a20 (Cytochrome P450 6a20): implicated via orthology, IEA based on CYP3A4 (Hsa)
- Cyp6g2 (Cytochrome P450 6g2): implicated via orthology, IEA based on CYP3A4 (Hsa)
- Cyp6a8 (Cytochrome P450 6a8): implicated via orthology, IEA based on CYP3A4 (Hsa)
- Acer (Angiotensin-converting enzyme-related): marker via orthology, IEA based on ACE (Hsa) | implicated via orthology, IEA based on ACE (Hsa)
- Ance (Angiotensin converting enzyme): marker via orthology, IEA based on ACE (Hsa) | implicated via orthology, IEA based on ACE (Hsa)
- phtm (phantom): implicated via orthology, IEA based on CYP2E1 (Hsa) | marker via orthology, IEA based on CYP2E1 (Hsa), Cyp2e1 (Rno)
- CG13282 (uncharacterized protein): marker via orthology, IEA based on Lpl (Rno)
- Cyp9f3 (Cytochrome P450 9f3): marker via orthology, IEA based on Tbxas1 (Rno) | implicated via orthology, IEA based on CYP3A4 (Hsa)
- Cyp9b1 (Cytochrome P450 9b1): implicated via orthology, IEA based on CYP3A4 (Hsa) | marker via orthology, IEA based on Tbxas1 (Rno)
- CG6431 (uncharacterized protein): marker via orthology, IEA based on Lpl (Rno)
- Sod1 (Superoxide dismutase 1): implicated via orthology, IEA based on SOD1 (Hsa)
- Cyp6a16 (Cytochrome P450 6a16): implicated via orthology, IEA based on CYP3A4 (Hsa)
- PCNA2 (Proliferating cell nuclear antigen 2): marker via orthology, IEA based on Pcna (Rno)
- slbo (slow border cells): marker via orthology, IEA based on Cebpa (Rno)
- AdipoR (Adiponectin receptor): marker via orthology, IEA based on Adipor2 (Rno)
- Cyp6d5 (Cytochrome P450 6d5): implicated via orthology, IEA based on CYP3A4 (Hsa)
- Cyp6a9 (Cytochrome P450 6a9): implicated via orthology, IEA based on CYP3A4 (Hsa)
- CG18258 (uncharacterized protein): marker via orthology, IEA based on Lpl (Rno)
- Cyp6d4 (Cytochrome P450 6d4): implicated via orthology, IEA based on CYP3A4 (Hsa)
- GstT3 (Glutathione S transferase T3): implicated via orthology, IEA based on GSTT1 (Hsa)
- Cyp6a18 (Cytochrome P450 6a18): implicated via orthology, IEA based on CYP3A4 (Hsa)
- Ance-5 (Ance-5): marker via orthology, IEA based on ACE (Hsa) | implicated via orthology, IEA based on ACE (Hsa)
- Cyp6a17 (Cytochrome P450 6a17): implicated via orthology, IEA based on CYP3A4 (Hsa)
- Keap1 (Keap1): marker via orthology, IEA based on KEAP1 (Hsa)
- CAH3 (Carbonic anhydrase 3): marker via orthology, IEA based on Ca3 (Rno)
- Zip99C (Zinc/iron regulated transporter-related protein 99C): marker via orthology, IEA based on Slc39a13 (Rno)
- Rpn11 (Regulatory particle non-ATPase 11): marker via orthology, IEA based on Psmd14 (Rno)
- Uch-L5 (Ubiquitin carboxy-terminal hydrolase L5): marker via orthology, IEA based on Uchl5 (Rno)
- PCNA (Proliferating cell nuclear antigen): marker via orthology, IEA based on Pcna (Rno)
- ref(2)P (refractory to sigma P): marker via orthology, IEA based on SQSTM1 (Hsa)
- Cyp6a23 (Cytochrome P450 6a23): implicated via orthology, IEA based on CYP3A4 (Hsa)
- Cyp6g1 (Cytochrome P450 6g1): implicated via orthology, IEA based on CYP3A4 (Hsa)
- Cyp9f2 (Cytochrome P450 9f2): implicated via orthology, IEA based on CYP3A4 (Hsa) | marker via orthology, IEA based on Tbxas1 (Rno)
- Cyp9h1 (Cytochrome P450 9h1): marker via orthology, IEA based on Tbxas1 (Rno) | implicated via orthology, IEA based on CYP3A4 (Hsa)
- Ance-3 (Ance-3): implicated via orthology, IEA based on ACE (Hsa) | marker via orthology, IEA based on ACE (Hsa)
- Cyp6d2 (Cytochrome P450 6d2): implicated via orthology, IEA based on CYP3A4 (Hsa)
- Nedd8 (Nedd8 ubiquitin like modifier): marker via orthology, IEA based on NEDD8 (Hsa)
- Cyp6a13 (Cytochrome P450 6a13): implicated via orthology, IEA based on CYP3A4 (Hsa)
- Myc (Myc): marker via orthology, IEA based on MYC (Hsa)
- Ance-2 (Ance-2): implicated via orthology, IEA based on ACE (Hsa) | marker via orthology, IEA based on ACE (Hsa)
- Cyp6v1 (Cytochrome P450 6v1): implicated via orthology, IEA based on CYP3A4 (Hsa)
- GstT4 (Glutathione S transferase T4): implicated via orthology, IEA based on GSTT1 (Hsa)
- CG10163 (uncharacterized protein): marker via orthology, IEA based on Lpl (Rno)
- Cyp6w1 (Cytochrome P450 6w1): implicated via orthology, IEA based on CYP3A4 (Hsa)
- Cyp9c1 (Cytochrome P450 9c1): marker via orthology, IEA based on Tbxas1 (Rno) | implicated via orthology, IEA based on CYP3A4 (Hsa)
- CG5162 (uncharacterized protein): marker via orthology, IEA based on Lpl (Rno)
- CatB (Catalase B): marker via orthology, IEA based on Cat (Rno)
- Sod3 (Superoxide dismutase 3): implicated via orthology, IEA based on SOD1 (Hsa)
- Cyp305a1 (Cytochrome P450 305a1): marker via orthology, IEA based on Cyp2e1 (Rno)
- Ance-4 (Ance-4): marker via orthology, IEA based on ACE (Hsa) | implicated via orthology, IEA based on ACE (Hsa)
- Uch-L5R (Uch-L5-related): marker via orthology, IEA based on Uchl5 (Rno)
- Aldh (Aldehyde dehydrogenase): implicated via orthology, IEA based on ALDH2 (Hsa)
- sima (similar): marker via orthology, IEA based on Hif1a (Rno)
- Cyp6a14 (Cytochrome P450 6a14): implicated via orthology, IEA based on CYP3A4 (Hsa)
- Cyp9b2 (Cytochrome P450 9b2): implicated via orthology, IEA based on CYP3A4 (Hsa) | marker via orthology, IEA based on Tbxas1 (Rno)
- GstT2 (Glutathione S transferase T2): implicated via orthology, IEA based on GSTT1 (Hsa)
- GstT1 (Glutathione S transferase T1): implicated via orthology, IEA based on GSTT1 (Hsa)
- Cyp304a1 (Cytochrome P450 304a1): marker via orthology, IEA based on Cyp2e1 (Rno)
- Cat (Catalase): marker via orthology, IEA based on Cat (Rno)
- CG41520 (uncharacterized protein): marker via orthology, IEA based on ANGPT2 (Hsa)
- Cyp303a1 (Cytochrome P450 303a1): implicated via orthology, IEA based on CYP2E1 (Hsa) | marker via orthology, IEA based on CYP2E1 (Hsa), Cyp2e1 (Rno)
- CAH1 (Carbonic anhydrase 1): marker via orthology, IEA based on Ca3 (Rno)
- Cyp6a19 (Cytochrome P450 6a19): implicated via orthology, IEA based on CYP3A4 (Hsa)
- mTor (mechanistic Target of rapamycin): marker via orthology, IEA based on MTOR (Hsa)
- CG5665 (uncharacterized protein): marker via orthology, IEA based on Lpl (Rno)
- cnc (cap-n-collar): implicated via orthology, IEA based on NFE2L2 (Hsa)
- CG18641 (uncharacterized protein): marker via orthology, IEA based on Lpl (Rno)

Further genes annotated to more specific terms (71):
- Dif (Dorsal-related immunity factor)
- Spn38F (Serpin 38F)
- CG10104 (uncharacterized protein)
- cact (cactus)
- dl (dorsal)
- Hmgcr (HMG Coenzyme A reductase)
- Tollo (tollo)
- foxo (forkhead box, sub-group O)
- LpR1 (Lipophorin receptor 1)
- Spn42Dc (Serpin 42Dc)
- srl (spargel)
- Spn28Da (Serpin 28Da)
- Toll-9 (Toll-9)
- CG31741 (uncharacterized protein)
- CG9903 (uncharacterized protein)
- CG43366 (uncharacterized protein)
- ss (spineless)
- Spn31A (Serpin 31A)
- Spn27A (Serpin 27A)
- Tehao (tehao)
- Spn47C (Serpin 47C)
- pes (peste)
- Spn55B (Serpin 55B)
- CG3829 (uncharacterized protein)
- CG17134 (uncharacterized protein)
- Diap1 (Death-associated inhibitor of apoptosis 1)
- nec (necrotic)
- whd (withered)
- CtsB (Cathepsin B)
- Appl (beta amyloid protein precursor-like)
- Smox (Smad on X)
- Sod2 (Superoxide dismutase 2 (Mn))
- Spn28F (Serpin 28F)
- Tl (Toll)
- EcR (Ecdysone receptor)
- LpR2 (Lipophorin receptor 2)
- CG7227 (uncharacterized protein)
- Spn28Db (Serpin 28Db)
- Stat92E (Signal-transducer and activator of transcription protein at 92E)
- CG8916 (uncharacterized protein)
- SREBP (Sterol regulatory element binding protein)
- Ddr (Discoidin domain receptor)
- LRP1 (LDL receptor protein 1)
- Spn88Eb (Serpin 88Eb)
- CG10345 (uncharacterized protein)
- Spn85F (Serpin 85F)
- CG5863 (uncharacterized protein)
- Mdr50 (Multi drug resistance 50)
- santa-maria (scavenger receptor acting in neural tissue and majority of rhodopsin is absent)
- Spn28Dc (Serpin 28Dc)
- Akt (Akt kinase)
- Diap2 (Death-associated inhibitor of apoptosis 2)
- crq (croquemort)
- Spn28B (Serpin 28B)
- Spn88Ea (Serpin 88Ea)
- hop (hopscotch)
- smal (smoke alarm)
- emp (epithelial membrane protein)
- Spn53F (Serpin 53F)
- Fkbp59 (FK506-binding protein 59kD)
- dsb (debris buster)
- dar1 (dendritic arbor reduction 1)
- pyd (polychaetoid)
- krz (kurtz)
- CG2736 (uncharacterized protein)
- Spn43Aa (Serpin 43Aa)
- Octalpha2R (alpha2-adrenergic-like octopamine receptor)
- ninaD (neither inactivation nor afterpotential D)
- CG7560 (uncharacterized protein)
- Spn42Dd (Serpin 42Dd)
- Eip75B (Ecdysone-induced protein 75B)
